AZU1
Homo sapiens, Enrichr library BioPlex 2017

Set type: proteins that physically interact with the named protein or belong to its complex
Resource: http://bioplex.hms.harvard.edu/

Genes (11):
- STAT3 (signal transducer and activator of transcription 3)
- UTP25 (UTP25 small subunit processome component)
- SH3GL2 (SH3 domain containing GRB2 like 2, endophilin A1)
- SH3GL1 (SH3 domain containing GRB2 like 1, endophilin A2)
- OSBPL6 (oxysterol binding protein like 6)
- FIGNL1 (fidgetin like 1)
- FBXO2 (F-box protein 2)
- ERBIN (erbb2 interacting protein)
- BIN3 (bridging integrator 3)
- ZYG11B (zyg-11 family member B, cell cycle regulator)
- ZNG1C (Zn regulated GTPase metalloprotein activator 1C)
